NONMMUG013022
Mus musculus, miEAA, NPInter precursor

microRNAs (4):
- mmu-mir-34a
- mmu-mir-222
- mmu-mir-21a
- mmu-mir-494
